PCDHA7
Homo sapiens, Harmonizome dataset Pathway Commons Protein-Protein Interactions

protocadherin alpha 7. This gene is a member of the protocadherin alpha gene cluster, one of three related gene clusters tandemly linked on chromosome five that demonstrate an unusual genomic organization similar to that of B-cell and T-cell receptor gene clusters. The alpha gene cluster is composed of 15 cadherin superfamily genes related to the mouse CNR genes and consists of 13 highly similar and 2 more distantly related coding sequences. The tandem array of 15 N-terminal exons, or variable exons, are followed by downstream C-terminal exons, or constant exons, which are shared by all genes in the cluster. The large, uninterrupted N-terminal exons each encode six cadherin ectodomains while the C-terminal exons encode the cytoplasmic domain. These neural cadherin-like cell adhesion proteins are integral plasma membrane proteins that most likely play a critical role in the establishment and function of specific cell-cell connections in the brain. Alternative splicing has been observed and additional variants have been suggested but their full-length nature has yet to be determined. [provided by RefSeq, Jul 2008] (NCBI Entrez Gene Database, 56141)

Link: http://www.ncbi.nlm.nih.gov/gene/56141
Set type: interacting protein
Association: protein-protein associations from low-throughput or high-throughput protein-protein interaction data
Measurement: association by data aggregation

Genes (16):
- CSNK2A2 (casein kinase 2 alpha 2)
- SRC (SRC proto-oncogene, non-receptor tyrosine kinase)
- ABL1 (ABL proto-oncogene 1, non-receptor tyrosine kinase)
- ERBB4 (erb-b2 receptor tyrosine kinase 4)
- CSNK2A1 (casein kinase 2 alpha 1)
- EGFR (epidermal growth factor receptor)
- FER (FER tyrosine kinase)
- PTPN1 (protein tyrosine phosphatase non-receptor type 1)
- CSNK2B (casein kinase 2 beta)
- ERBB2 (erb-b2 receptor tyrosine kinase 2)
- FYN (FYN proto-oncogene, Src family tyrosine kinase)
- CTNND2 (catenin delta 2)
- ERBB3 (erb-b2 receptor tyrosine kinase 3)
- CRK (CRK proto-oncogene, adaptor protein)
- CTNND1 (catenin delta 1)
- APP (amyloid beta precursor protein)
